Organism: Homo sapiens
Source: ChEA3 tissue library, muscle
Content: genes co-expressed with the factor in samples of this tissue

Co-expressed genes (300):
GDAP2, ATM, RLIM, CPLANE1, DMXL1, PIKFYVE, OTULIN, SENP5, TRPM7, ERCC6L2, MKLN1, PTAR1, ARFGEF1, USP34, BIRC6, ATR, TOR1AIP2, CHD9, RO60, NUFIP2, ANKRD36, MAP3K2, RLF, ZNF292, LIN7C,
ATAD2B, CEP192, ZZZ3, MON2, BRAF, ALMS1, RAPGEF6, ZNF460, DENND4C, NPAT, SMCHD1, ZNF484, VCPIP1, KDM5A, NBEAL1, TMEM33, UBR5, ZNF148, INTS6, SETX, ZNF644, ANKRD36C, CDK13, AQR, BDP1,
ZBED6, PHIP, SBNO1, ZNF81, SPICE1, BRWD1, WDFY3, ZNF805, NOTCH2NLA, ARHGAP5, ZNF121, RELCH, INVS, CENPC, THADA, CEP295, PHC3, CEP97, AFG2A, MLH3, VPS54, WAPL, MGA, PIK3C3, PHF3,
AGO3, HEATR5B, POLK, AHCTF1, SPG11, RANBP2, CRLF3, SCLT1, CCNT1, POMK, ZNF800, ARID4B, PLEKHA3, VPS13C, ZBTB37, ZNF417, AC092881.1, GAPVD1, TENT2, ARHGEF12, ANKRD17, SENP6, ANKRD36B, ANGEL2, NF1,
ZBTB11, TBL1XR1, XRN1, NBAS, RAB3GAP2, PPP6R3, KIAA0825, AHI1, KDM4C, ITCH, VIRMA, ZNF264, INTS2, NPHP3, RNF169, RUFY2, RP11-176H8.1, DDX6, FNIP1, PDS5A, MYO9A, APLF, ZNF654, RTTN, LRBA,
ACAP2, CHD1, COG3, TASOR, ATP11B, ZBTB41, SMU1, PCNX4, PDZD8, TRIP12, BAZ2B, AL109923.1, ATF2, HOOK3, ZBTB35, PTEN, MAN1A2, DST, MAGI3, FER, SCAF11, LYST, PWWP2A, ATP7A, ERBIN,
VPS13B, UBR1, TNKS, RRP8, LTN1, WASHC4, CLOCK, TAS2R30, TRPS1, ATRX, ZNF510, RICTOR, KLHL11, RP11-475E11.2, PAPOLG, BLTP3B, ZNF207, USP45, GPATCH2L, RP11-437B10.1, PARP8, PSMD10P1, ITPR2, ZFYVE16, ZNF407,
SP3, SBF2, HERC4, PDS5B, SREK1, ZNF557, ARID2, TET2, CDC42BPA, ZNF638, HACE1, USP37, PIK3C2A, BOD1L1, RAD51B, FBXL2, CRYBG3, RP11-406H23.5, SYNE1, SWT1, RBM39, DOP1A, TBCK, AFF4, SPAG9,
ZNF236, DDX18P1, ANKRD44, ZDHHC17, FOXN2, CREBRF, DNAJB14, ZNF782, LCORL, ZNF141, USP9X, DENND4A, MSH3, TRIM33, JMJD1C, ST7L, SLC35F5, UBXN7, BNIP2, GS1-124K5.2, PCF11, BACH1, G3BP1, TLK2, TASOR2,
ZNF841, AP000769.1, RBM15, ZNF624, ATG2B, LRRTM2, ZFP30, BLTP1, CHD6, RP11-274B21.1, SLC4A7, TAS2R64P, ZNF587B, APPBP2, POFUT3, ARFGEF2, FANCM, PIK3CA, LCOR, FRYL, MED13, FBXL20, MDM4, SUDS3, EFCAB13,
DUTP7, AC096921.2, EBLN2, EXOSC6, RP11-479F13.1, CC2D2A, SMAD2, DICER1, TRIP11, DYNC2H1, SMAD5, CCDC66, ZNF441, MRPL42, RP11-430C7.2, SKIL, BTBD7, RBMS3, MCM9, RUFY3, RBM27, DMTF1, USP3, DNAJC13, ZNF426,
HYCC2, LRP6, SYAP1, ZNF221, MALT1, KMT2E, NFAT5, ATP6V0E1P1, PHACTR2, ZNF548, UBA6, SKIC3, SMG1P1, LEMD3, MPHOSPH9, SETD2, PGGT1B, ZNF559, BRWD3, SECISBP2L, APC, FNDC3A, CEP57L1, RP11-767L7.2, MBD5

Transcription factor: ZNF451 (zinc finger protein 451)
